GO term: axon extension
Species: Drosophila melanogaster
Database: Gene Ontology annotations
Description: Long distance growth of a single axon process involved in cellular development.
Identifier: GO:0048675
Synonyms: axon extension involved in development
Parent terms: is a neuron projection extension; part of axonogenesis
Child terms with annotated genes: axon extension involved in axon guidance (7)
Aspect: biological process
Evidence codes: IBA biological aspect of ancestor; IEA electronic annotation; IGI genetic interaction; IMP mutant phenotype; ISS sequence or structural similarity

Genes annotated directly (26):
- DCTN1-p150 (Dynactin 1, p150 subunit): involved in, IGI with Strip PMID:25312435; IGI with spri PMID:25312435
- rut (rutabaga): involved in, IMP PMID:14960616
- fz2 (frizzled 2): involved in, IMP PMID:17032066
- Cdc42 (Cell division cycle 42): involved in, IGI with Frl PMID:26801180
- Lar (Leukocyte-antigen-related-like): involved in, IMP PMID:19766621
- hep (hemipterous): involved in, IMP PMID:17032066
- Wnt5 (Wnt oncogene analog 5): involved in, IMP PMID:17032066
- DAAM (Dishevelled Associated Activator of Morphogenesis): involved in, IMP PMID:26180192; IGI with Frl PMID:26801180
- Frl (Formin-like): involved in, IGI with Cdc42 PMID:26801180; IGI with DAAM PMID:26801180
- CadN (Cadherin-N): involved in, IMP PMID:19766621
- spri (sprint): involved in, IGI with DCTN1-p150 PMID:25312435; IGI with Strip PMID:25312435
- Ank2 (Ankyrin 2): involved in, IMP PMID:16920632
- fz (frizzled): involved in, IMP PMID:17032066
- Liprin-alpha (Liprin-alpha): involved in, IMP PMID:19766621
- mle (maleless): involved in, IMP PMID:14960616
- Rac1 (Rac1): involved in, IMP PMID:17032066
- Wnt2 (Wnt oncogene analog 2): involved in, IMP PMID:17032066
- Nrg (Neuroglian): involved in, IMP PMID:16920632
- dnc (dunce): involved in, IMP PMID:14960616; IEA
- Atg1 (Autophagy-related 1): involved in, IBA
- Rab5 (Rab5): involved in, IMP PMID:25312435
- bsk (basket): involved in, IMP PMID:17032066
- Sh (Shaker): involved in, IMP PMID:14960616
- Strip (Striatin interacting protein): involved in, IMP PMID:25312435
- dsh (dishevelled): involved in, IMP PMID:17032066
- CG13531 (uncharacterized protein): involved in, ISS

Further genes annotated to more specific terms (6):
Abi CadN2 Dscam1 Ptpmeg RhoGAP100F SCAR
